Transcription factor: NEUROG2 (neurogenin 2)
Species: Homo sapiens
Database: ChEA3 tissue library, other lower GI
Content: genes co-expressed with the factor in samples of this tissue

Co-expressed genes (300):
PPIAP17, AC074121.4, RTN3P1, RP1-13D10.2, MAPRE1P1, AC015977.5, AC004066.2, RPL35AP15, CTAGE13P, RP11-385M4.2, KRT8P32, HINT1P1, AC090602.2, NIFKP1, RP11-227D13.2, ALDOAP1, FEZF1, RP1-102G20.2, AC016724.6, FOXD4L3, RP11-172C16.4, HMGB1P13, RP11-382A20.1, CBY3, FOXB2,
KRT8P5, RP11-731J8.1, KRTAP10-2, KRT18P68, CNN2P9, KRT8P30, CYP26C1, SPDYE14, SLC15A5, SDAD1P2, RP11-781E19.1, RP11-760D2.13, SNX5P1, CPSF4L, MEPE, TSSK1A, RP11-350O14.18, EEF1A1P36, RPL22P11, HBZP1, ALOXE3, HMGB3P10, CLPSL2, KRT8P14, AC090286.2,
PDCD1, RP11-48O20.5, NDUFB8P2, AC068134.10, CBX3P3, KREMEN2, AC006461.2, TUBAP1, RP11-216L13.17, KRT8P9, FABP5P1, CFL1P3, RP11-57C13.5, TBC1D3C, RPS3AP26, SRSF9P1, RP11-259G18.2, KRTAP5-9, CLDN24, IGLV1-36, MBL3P, XRCC6P2, H3C11, OR7A5, RPSAP13,
AK6P2, TSSK6, CD24P4, RP11-236P24.1, RPL27AP8, RPL7AP2, SMOC1, EGR4, TBC1D3, ADARB2, ZSWIM4, PIP, LL0XNC01-240C2.1, AIMP1P1, RP11-366M4.2, GNMT, CST4, RP11-368M16.3, TBCAP3, OR7E91P, RPL17P45, CTD-2105E13.6, GAPDHP2, RGS9BP, KRT18P11,
LUZP4P1, CTC-512J14.7, RP11-211A18.2, RP5-1120P11.4, MTND2P31, KRT18P25, DDX11L2, RP11-250H24.6, TRIM80P, HSPA8P14, FBXW11P1, MTND2P38, RAC1P3, HSFY1, RP11-340I6.6, FAM8A6P, TUBA3GP, SOX30, TESMIN, GJD3, CBR3, MTND2P29, PRB3, TLCD1, RP11-651P23.4,
RP11-385D13.1, LEKR1, ZIM2, PTCHD4, TNRC18P1, EAF2, RPL29P22, RPS19P1, RP11-458I7.1, RP11-727F15.14, RPSAP8, NLRP5, AC018638.1, CREB3L1, RPL7AP73, NALF2, MYBPHL, TMED10P1, EIF5AP2, RP11-309P22.1, DHH, DMBX1, TMEM221, RPS4XP2, RPL35AP19,
RP11-561B11.1, CST1, RPL7P52, RP11-25H11.1, RPL7L1P10, CH17-125A10.1, RP1-317E23.6, RP11-710M11.1, RP11-10G12.2, DUOXA1, KRT18P24, RPS3P2, MFSD6L, SLC25A48, CLUL1, GS1-309P15.4, MEIG1, ERLEC1, FBXL9P, CLIC3, KRTCAP3, UNC5A, RNF183, TP53TG5, STX19,
RPS3AP44, PXMP4, RP3-407E4.4, RP11-1O7.1, C1orf122, SEMA4A, KRT8P24, HMGA1P8, C2CD4D, FOLR1, C19orf53, MASTL, GPR152, CTNNA2, PEBP4, CSRP2, EPO, RPL5P3, H3C9P, GMPR, SOX7, SWT1, RPL3P13, KRT10-AS1, RP11-324J13.1,
MSANTD1, CNFN, GJB6, XXBAC-BPG246D15.9, KCTD4, NEK2, RP11-142L4.2, PLPP5, GNG11, ABCC6P2, SCGB1D2, CDH20, CYB5A, CATSPERD, FAM177B, ZNF880, RP5-1106E3.1, SMS, HNRNPA3P12, PPA1, RPS18P12, KCNMB2, RPL4P1, EEF1GP4, AFG2B,
NDUFC2, HPRT1, ERVMER34-1, P2RX6, RAB4A, SPMIP8, SDSL, RASA4DP, RPS10P28, TEKT4P2, SLC7A4, CD300LD, PNLIPP1, NUDT16, ETV2, TMED6, ZNF528, RP11-544O24.2, TM4SF1, ATP5F1E, ADAMTS8, HDDC3, ACP6, CTD-2006C1.10, FBXW4P1,
FXYD4, GGCT, FAM120B, ALDH3B2, MTND5P14, SERPINB9, ATP6V1G1, RP11-717K11.2, RPS20P23, PCARE, RGS17P1, YARS2, SYCE1L, OBSCN-AS1, ATP6V0E2, WHRN, HOXB3, MCEE, BET1, ALK, ECHDC3, PCP2, FRAT2, RP11-807H22.5, ADK,
CD52, AJM1, NQO1, YBX1P2, RP11-474G23.1, SFTPA2, RP11-385J1.3, ATP10A, HLA-DOB, NALCN, CLTRN, CERKL, SYT10, KRT18P5, ARL4D, HMGB3, TMSB10, AC007272.3, SAMD10, AL135791.1, RP11-599B13.6, MT1F, TEC, SQLE, CYP51A1P3
